microRNA set: ADAP2
Species: Homo sapiens
Database: miEAA, NPInter mature

microRNAs (21):
hsa-miR-196a-3p hsa-miR-193a-3p hsa-miR-328-3p hsa-miR-33b-3p hsa-miR-2115-3p hsa-miR-27a-3p hsa-miR-520a-3p hsa-miR-744-3p hsa-miR-583 hsa-miR-1827 hsa-miR-30d-3p hsa-miR-525-3p hsa-miR-27b-3p hsa-miR-552-3p hsa-miR-18b-3p hsa-miR-193b-3p hsa-miR-323a-3p hsa-miR-3166 hsa-miR-18a-3p hsa-miR-513a-3p hsa-miR-938
